Organism: Homo sapiens
Source: Harmonizome dataset Pathway Commons Protein-Protein Interactions
Set type: interacting protein
Association: protein-protein associations from low-throughput or high-throughput protein-protein interaction data
Measurement: association by data aggregation

Genes (1):
- ELAVL1 (ELAV like RNA binding protein 1)

Gene list: TSPAN31
tetraspanin 31. The protein encoded by this gene is a member of the transmembrane 4 superfamily, also known as the tetraspanin family. Most of these members are cell-surface proteins that are characterized by the presence of four hydrophobic domains. The proteins mediate signal transduction events that play a role in the regulation of cell development, activation, growth and motility. This encoded protein is thought to be involved in growth-related cellular processes. This gene is associated with tumorigenesis and osteosarcoma. [provided by RefSeq, Jul 2008] (NCBI Entrez Gene Database, 6302)
Link: http://www.ncbi.nlm.nih.gov/gene/6302
